Organism: Gallus gallus
Source: Gene Ontology annotations
Aspect: biological process
Evidence codes: IEA electronic annotation

Genes annotated directly (1):
- DGKQ (diacylglycerol kinase theta): involved in, IEA

GO term: regulation of progesterone biosynthetic process
Any process that modulates the frequency, rate or extent of progesterone biosynthetic process.
Identifier: GO:2000182
Synonyms: regulation of progesterone anabolism; regulation of progesterone biosynthesis; regulation of progesterone formation; regulation of progesterone synthesis
Parent terms: is a regulation of ketone biosynthetic process; is a regulation of hormone biosynthetic process; is a regulation of steroid biosynthetic process
Regulates: regulates progesterone biosynthetic process
